GO term: positive regulation of protein localization to cilium
Species: Macaca mulatta
Database: Gene Ontology annotations
Description: Any process that activates or increases the frequency, rate or extent of protein localization to cilium.
Identifier: GO:1903566
Synonyms: up regulation of protein localization to cilium; up-regulation of protein localization to cilium; upregulation of protein localization to cilium
Parent terms: is a regulation of protein localization to cilium; is a positive regulation of protein localization
Regulates: positively regulates protein localization to cilium
Aspect: biological process
Evidence codes: IBA biological aspect of ancestor; IEA electronic annotation

Genes annotated directly (1):
- ENTR1 (endosome associated trafficking regulator 1): involved in, IBA; IEA

Genes annotated directly: involved in, IEA (5):
CCDC88A, CROCC, DRC4, DZIP1, GSK3B
